KEGG 2016
Homo sapiens, Enrichr library Enrichr Libraries Most Popular Genes

Set type: genes that appear most often in gene set libraries or data types
Resource: http://amp.pharm.mssm.edu/Enrichr

Genes (105):
- PLCB4 (phospholipase C beta 4)
- CAMK2D (calcium/calmodulin dependent protein kinase II delta)
- PIK3CG (phosphatidylinositol-4,5-bisphosphate 3-kinase catalytic subunit gamma)
- CASP3 (caspase 3)
- MAPK11 (mitogen-activated protein kinase 11)
- ADCY4 (adenylate cyclase 4)
- PLCB1 (phospholipase C beta 1)
- MAP2K2 (mitogen-activated protein kinase kinase 2)
- CAMK2A (calcium/calmodulin dependent protein kinase II alpha)
- CDC42 (cell division cycle 42)
- PIK3R2 (phosphoinositide-3-kinase regulatory subunit 2)
- MYC (MYC proto-oncogene, bHLH transcription factor)
- AKT3 (AKT serine/threonine kinase 3)
- PLCB2 (phospholipase C beta 2)
- ITPR2 (inositol 1,4,5-trisphosphate receptor type 2)
- BRAF (B-Raf proto-oncogene, serine/threonine kinase)
- GNAI1 (G protein subunit alpha i1)
- KRAS (KRas proto-oncogene, GTPase)
- PRKACG (protein kinase cAMP-activated catalytic subunit gamma)
- CCND1 (cyclin D1)
- TGFB1 (transforming growth factor beta 1)
- PRKCB (protein kinase C beta)
- RAF1 (Raf-1 proto-oncogene, serine/threonine kinase)
- TP53 (tumor protein p53)
- PIK3R3 (phosphoinositide-3-kinase regulatory subunit 3)
- PRKCA (protein kinase C alpha)
- NFKBIA (NFKB inhibitor alpha)
- PIK3CB (phosphatidylinositol-4,5-bisphosphate 3-kinase catalytic subunit beta)
- GSK3B (glycogen synthase kinase 3 beta)
- ADCY7 (adenylate cyclase 7)
- CALM3 (calmodulin 3)
- PRKACB (protein kinase cAMP-activated catalytic subunit beta)
- JUN (Jun proto-oncogene, AP-1 transcription factor subunit)
- GRB2 (growth factor receptor bound protein 2)
- MAPK9 (mitogen-activated protein kinase 9)
- TNF (tumor necrosis factor)
- PRKCG (protein kinase C gamma)
- ADCY2 (adenylate cyclase 2)
- SRC (SRC proto-oncogene, non-receptor tyrosine kinase)
- ITPR1 (inositol 1,4,5-trisphosphate receptor type 1)
- PLCG2 (phospholipase C gamma 2)
- GNAS (GNAS complex locus)
- CAMK2B (calcium/calmodulin dependent protein kinase II beta)
- ADCY9 (adenylate cyclase 9)
- EP300 (EP300 lysine acetyltransferase)
- ADCY5 (adenylate cyclase 5)
- AKT2 (AKT serine/threonine kinase 2)
- ADCY1 (adenylate cyclase 1)
- PIK3R5 (phosphoinositide-3-kinase regulatory subunit 5)
- IL6 (interleukin 6)
- TGFB3 (transforming growth factor beta 3)
- CACNA1D (calcium voltage-gated channel subunit alpha1 D)
- IKBKB (inhibitor of nuclear factor kappa B kinase subunit beta)
- RHOA (ras homolog family member A)
- ARAF (A-Raf proto-oncogene, serine/threonine kinase)
- RELA (RELA proto-oncogene, NF-kB subunit)
- CAMK2G (calcium/calmodulin dependent protein kinase II gamma)
- IKBKG (inhibitor of nuclear factor kappa B kinase regulatory subunit gamma)
- CALM2 (calmodulin 2)
- IL1B (interleukin 1 beta)
- MAPK12 (mitogen-activated protein kinase 12)
- LOC102723407 (immunoglobulin heavy variable 4-38-2-like)
- EGFR (epidermal growth factor receptor)
- MAPK10 (mitogen-activated protein kinase 10)
- GNAI2 (G protein subunit alpha i2)
- NFKB1 (nuclear factor kappa B subunit 1)
- FOS (Fos proto-oncogene, AP-1 transcription factor subunit)
- CALML5 (calmodulin like 5)
- CREB1 (cAMP responsive element binding protein 1)
- MAPK13 (mitogen-activated protein kinase 13)
- PLCG1 (phospholipase C gamma 1)
- MAPK1 (mitogen-activated protein kinase 1)
- CALML3 (calmodulin like 3)
- IGF1 (insulin like growth factor 1)
- GNAI3 (G protein subunit alpha i3)
- CALML6 (calmodulin like 6)
- PIK3CD (phosphatidylinositol-4,5-bisphosphate 3-kinase catalytic subunit delta)
- INS (insulin)
- RAC1 (Rac family small GTPase 1)
- AKT1 (AKT serine/threonine kinase 1)
- ATF4 (activating transcription factor 4)
- MAP2K1 (mitogen-activated protein kinase kinase 1)
- SOS1 (SOS Ras/Rac guanine nucleotide exchange factor 1)
- CACNA1C (calcium voltage-gated channel subunit alpha1 C)
- ITPR3 (inositol 1,4,5-trisphosphate receptor type 3)
- BAD (BCL2 associated agonist of cell death)
- PIK3R1 (phosphoinositide-3-kinase regulatory subunit 1)
- PIK3CA (phosphatidylinositol-4,5-bisphosphate 3-kinase catalytic subunit alpha)
- GNAQ (G protein subunit alpha q)
- CREBBP (CREB binding lysine acetyltransferase)
- ADCY6 (adenylate cyclase 6)
- PRKACA (protein kinase cAMP-activated catalytic subunit alpha)
- MAPK8 (mitogen-activated protein kinase 8)
- ADCY8 (adenylate cyclase 8)
- IFNG (interferon gamma)
- SOS2 (SOS Ras/Rho guanine nucleotide exchange factor 2)
- CALM1 (calmodulin 1)
- MAPK14 (mitogen-activated protein kinase 14)
- TGFB2 (transforming growth factor beta 2)
- PLCB3 (phospholipase C beta 3)
- ADCY3 (adenylate cyclase 3)
- CHUK (component of inhibitor of nuclear factor kappa B kinase complex)
- HRAS (HRas proto-oncogene, GTPase)
- NRAS (NRAS proto-oncogene, GTPase)
- MAPK3 (mitogen-activated protein kinase 3)
